purine-specific mismatch base pair DNA N-glycosylase activity
Arabidopsis thaliana, Gene Ontology annotations

Catalysis of the removal of purines present in mismatches, especially opposite oxidized purines, by cleaving the N-C1' glycosidic bond between the target damaged DNA base and the deoxyribose sugar. The reaction releases a free base and leaves an apurinic (AP) site.

Identifier: GO:0000701
Parent terms: is a mismatch base pair DNA N-glycosylase activity
Aspect: molecular function
Evidence codes: IBA biological aspect of ancestor; IEA electronic annotation

Genes annotated directly (1):
- AT4G12740 (HhH-GPD base excision DNA repair family protein): enables, IEA; IBA
